# GOBP_RESPONSE_TO_PROTOZOAN

Organism: Homo sapiens
Source: MSigDB 2026.2.Hs, GO biological process

response to protozoan

Members (18):
NKG7, ARG1, GBP7, GBP1, SLC11A1, GBP4, GBP2, IRF4, CCDC88B, PF4, MIRLET7I, LYST, BATF2, CLEC7A, DEFB130A, BATF, MYD88, GBP6

Exact source: GO:0001562
